Skull and face fracture and other intercranial injury
Homo sapiens, Enrichr library PheWeb 2019

Set type: genes mapped to variants associated with a trait
Resource: http://pheweb.sph.umich.edu/

Genes (36):
- ADCK1 (aarF domain containing kinase 1)
- AFG1L (AFG1 like ATPase)
- AHSA1 (activator of HSP90 ATPase activity 1)
- AKR1E2 (aldo-keto reductase family 1 member E2)
- ALKBH1 (alkB homolog 1, histone H2A dioxygenase)
- BASP1 (brain abundant membrane attached signal protein 1)
- C14orf39 (chromosome 14 open reading frame 39)
- CAMK4 (calcium/calmodulin dependent protein kinase IV)
- CNKSR3 (CNKSR family member 3)
- COL6A2 (collagen type VI alpha 2 chain)
- CRADD (CARD and death domain containing adaptor protein)
- DAAM1 (dishevelled associated activator of morphogenesis 1)
- DOK6 (docking protein 6)
- EDEM1 (ER degradation enhancing alpha-mannosidase like protein 1)
- EMX2 (empty spiracles homeobox 2)
- FOXO3 (forkhead box O3)
- IQCJ (IQ motif containing J)
- IQCJ-SCHIP1 (IQCJ-SCHIP1 readthrough)
- IRX4 (iroquois homeobox 4)
- ISM2 (isthmin 2)
- KCNA1 (potassium voltage-gated channel subfamily A member 1)
- KIAA1217 (KIAA1217)
- LPP (LIM domain containing preferred translocation partner in lipoma)
- LRRTM4 (leucine rich repeat transmembrane neuronal 4)
- MAF (MAF bZIP transcription factor)
- MYO1F (myosin IF)
- NR2E1 (nuclear receptor subfamily 2 group E member 1)
- PSCA (prostate stem cell antigen)
- ROR2 (ROR family WNT receptor 2)
- RP11-463C8.4
- SCAF8 (SR-related CTD associated factor 8)
- SNX3 (sorting nexin 3)
- SPTLC2 (serine palmitoyltransferase long chain base subunit 2)
- TIAM2 (TIAM Rac1 associated GEF 2)
- TMEM63C (transmembrane protein 63C)
- UQCRFS1 (ubiquinol-cytochrome c reductase, Rieske iron-sulfur polypeptide 1)
